Organism: Caenorhabditis elegans
Source: Alliance of Genome Resources disease annotations
Evidence codes: IEA electronic annotation

Associated genes (1):
- pop-1 (Protein pop-1): implicated via orthology, IEA based on LEF1 (Hsa)

Further genes annotated to more specific terms (2):
- cpi-2 (Cystatin cpi-2)
- K08B4.7 (Cystatin)

Disease: hypohidrotic ectodermal dysplasia
An ectodermal dysplasia that is characterized by malformation of ectodermal (skin, hair, teeth and sweat glands) structures including hypotrichosis (sparseness of scalp and body hair), hypohidrosis (reduced ability to sweat), and hypodontia (congenital absence of teeth).
Identifier: DOID:14793
Parent terms: is a hypohidrosis; is a anodontia; is a ectodermal dysplasia; is a hypotrichosis
Child terms with annotated genes: ectodermal dysplasia 15 (2)
